Organism: Xenopus laevis
Source: Gene Ontology annotations
Aspect: biological process
Evidence codes: IEA electronic annotation

Genes annotated directly (2):
- prpf31.L (pre-mRNA processing factor 31 L homeolog): acts upstream of or within, IEA
- prpf31.S (pre-mRNA processing factor 31 S homeolog): acts upstream of or within, IEA

GO term: spliceosomal tri-snRNP complex assembly
The formation of a tri-snRNP complex containing U4 and U6 (or U4atac and U6atac) snRNAs and U5 snRNAs and associated proteins. This includes reannealing of U4 and U6 (or U4atac and U6atac) snRNAs released from previous rounds of splicing to reform the U4/U6 snRNP (or U4atac/U6atac snRNP) as well as the subsequent association of the U5 snRNP with the U4/U6 snRNP (or U4atac/U6atac snRNP) to form a tri-snRNP that is ready to reassemble into another spliceosome complex.
Identifier: GO:0000244
Synonyms: assembly of spliceosomal tri-snRNP; spliceosomal tri-snRNP assembly
Parent terms: is a spliceosomal snRNP assembly
